Organism: Homo sapiens
Source: Harmonizome dataset PFOCR Pathway Figure Associations 2024
Set type: pathway
Association: protein-pathway associations extracted from figures in published literature
Measurement: association by literature curation

Genes (8):
EBP, GDF15, HFE, HJV, TF, TFR2, TWSG1, XBP1

Set: PMC3108097__F1
Iron Homeostasis and the Inflammatory Response (Pathway Figure Optical Character Recognition, )
Study: PMC3108097
Link: https://pfocr.wikipathways.org/figures/PMC3108097__F1.html
